microRNA set: NUTM2A-AS1
Species: Homo sapiens
Database: miEAA, NPInter precursor

microRNAs (7):
- hsa-mir-148a
- hsa-mir-411
- hsa-mir-24-1
- hsa-mir-148b
- hsa-mir-206
- hsa-mir-122
- hsa-mir-216b
